# positive regulation of somatic stem cell division

Organism: Sus scrofa
Source: Gene Ontology annotations
Aspect: biological process
Evidence codes: IEA electronic annotation

Any process that activates or increases the frequency, rate or extent of somatic stem cell division.

Genes annotated directly (1):
- LBH (LBH regulator of Wnt signaling pathway): involved in, IEA

Identifier: GO:1904677
Synonyms: positive regulation of somatic stem cell renewal; up regulation of somatic stem cell division; up regulation of somatic stem cell renewal; up-regulation of somatic stem cell division; up-regulation of somatic stem cell renewal; upregulation of somatic stem cell division
Parent terms: is a positive regulation of cell division; is a regulation of somatic stem cell division
Regulates: positively regulates somatic stem cell division
